GO term: complement binding
Species: Rattus norvegicus
Database: Gene Ontology annotations
Description: Binding to a component or product of the complement cascade.
Identifier: GO:0001848
Parent terms: is a protein binding
Child terms with annotated genes: complement component C1q complex binding (10); complement component C3a binding (2); complement component C3b binding (8); complement component C4b binding (1); complement component C5a binding (1)
Aspect: molecular function
Evidence codes: IBA biological aspect of ancestor; IDA direct assay; IPI physical interaction; ISO sequence orthology; TAS traceable author statement

Genes annotated directly (9):
- C4a (complement C4A (Rodgers blood group)): enables, ISO
- C4b (complement C4B): enables, ISO
- C4bpa (complement component 4 binding protein, alpha): enables, TAS PMID:12232502
- C8a (complement C8 alpha chain): enables, IPI with C8g PMID:3312411
- C8g (complement C8 gamma chain): enables, IPI with C8a PMID:3312411
- Cd59b (CD59b molecule): enables, IDA PMID:9038722; IBA
- Cr2 (complement C3d receptor 2): enables, ISO
- LOC134480016 (urinary protein 3): enables, IBA
- Rup2l2 (urinary protein 2 like 2): enables, IBA

Further genes annotated to more specific terms (19):
- Apcs (amyloid P component, serum)
- C1qbp (complement C1q binding protein)
- C3ar1 (complement C3a receptor 1)
- C5ar1 (complement C5a receptor 1)
- Calr (calreticulin)
- Cd93 (CD93 molecule)
- Cfh (complement factor H)
- Cfhr1 (complement factor H-related 1)
- Cfhr2 (complement factor H-related 2)
- Cfhr4 (complement factor H-related 4)
- Crp (C-reactive protein)
- Itgam (integrin subunit alpha M)
- Itgb2 (integrin subunit beta 2)
- Masp2 (MBL associated serine protease 2)
- Megf10 (multiple EGF-like domains 10)
- Mptx1 (mucosal pentraxin 1)
- Phb1 (prohibitin 1)
- Ptx3 (pentraxin 3)
- Vsig4 (V-set and immunoglobulin domain containing 4)
